# Postoperative Nausea and Vomiting

Organism: Homo sapiens
Source: DisGeNET, all sources
Class: Sign or Symptom

Score below 0.1, mostly text-mined (31):
CYP2D6, DRD2, HTR3A, OPRM1, IL6, ABCB1, OR2AG1, CHRM3, CRP, SLC6A4, TAC1, HTR3B, CD160, B3GAT1, COMT, DRD3, FAAH, ERAS, MLN, POU2F1, SLC22A1, TACR1, TCF21, TNF, TPH1,
BAG3, FLVCR1, USE1, UBE2Z, CORO7, LOC107987479

UMLS: C0520909
